Phenotype: facial asymmetry
Species: Mus musculus
Database: Mouse Genome Informatics, Mammalian Phenotype annotations of single-gene genotypes
Description: an abnormal difference between the left and right sides of the face
Identifier: MP:0030099
Synonyms: asymmetric faces; asymmetry of the face; asymmetry of the right and left side of the face; crooked face; unsymmetrical face
Parent terms: is a craniofacial asymmetry; is a abnormal face shape; is a abnormal face development
Child terms with annotated genes: hemifacial hypoplasia (2)

Genes whose perturbation gives this phenotype (4):
- Arb2a (ARB2 cotranscriptional regulator A): Arb2a<Tg(Tyr)TpNpin>/Arb2a<Tg(Tyr)TpNpin> PMID:29311329
- B3glct (beta-3-glucosyltransferase): B3glct<tm1b(KOMP)Wtsi>/B3glct<tm1b(KOMP)Wtsi> PMID:31600785; B3glct<tm1.2Nari>/B3glct<tm1.2Nari> PMID:31600785
- Chd7 (chromodomain helicase DNA binding protein 7): Chd7<Looper>/Chd7<+> PMID:24840056
- Fgfr1 (fibroblast growth factor receptor 1): Fgfr1<tm2.1Cxd>/Fgfr1<+> PMID:10942429

Further genes annotated to more specific terms (2):
Zic3, Gata3
